microRNA set: ST5
Species: Homo sapiens
Database: miEAA, NPInter mature

microRNAs (15):
hsa-miR-10a-3p hsa-miR-10b-3p hsa-miR-125a-3p hsa-miR-125b-5p hsa-miR-1298-5p hsa-miR-15b-5p hsa-miR-16-1-3p hsa-miR-186-3p hsa-miR-195-3p hsa-miR-31-5p hsa-miR-335-3p hsa-miR-370-3p hsa-miR-4319 hsa-miR-615-3p hsa-miR-6893-3p
